Relations of Homo sapiens MAF in MSigDB transcription factor motif sets, through Pathway Commons

MAF controls expression of AAMDC; ACTN1; ACTR2; ADAM2; ADORA3; AFF2; AGPAT4; AIF1; AKAP13; AKT3; ALCAM; ALDOA; ALX3; AMOT; AP2M1; ATOSB; BAD; BLTP3A; BMF; BMP4; BMP5; BNC2; BRDT; BUD31; CACNB3.
MAF controls expression of CALN1; CARD16; CBLN2; CBX8; CCR10; CD5; CD79B; CDC5L; CDH13; CDK5; CDK8; CHAD; CHD2; CHIC2; CHM; CLNS1A; CNOT7; CNTN4; CNTNAP1; COL1A1; COP1; CORO1C; CPNE1; CREB3L2; CSRNP3.
MAF controls expression of CTDSPL2; CUL2; CXXC5; CYTOR; DDX17; DDX50; DENND2D; DMP1; DYRK1A; E2F4; EFNB3; ELAVL4; ELOVL6; EPS15; ERC1; ERLIN2; ESM1; ESRRG; ETV3; FAM13B; FAM78A; FBXL18; FEZF2; FGD2; FGF13.
MAF controls expression of FLOT2; FLT1; FOXP2; FXYD4; GAB2; GABRA3; GAS7; GGNBP2; GPC4; GPR137; GPR82; GPX1; GRHL3; GRM3; HAS2; HEPACAM; HHATL; HMGA1; HMGB3; HMGCS1; HMGN2; HNF1B; HOXB4; HOXB8; HOXC4.
MAF controls expression of HOXC6; HYAL2; HYCC1; IKZF2; INSRR; ITPKB; ITPR1; JMJD1C; KATNB1; KCNJ16; KCTD15; KDELR2; KDM6A; KIF16B; KMT2A; KPNB1; KTN1; LALBA; LAMP2; LCOR; LIN28A; LMAN2; LPAR1; LZTS2; MAP1S.
MAF controls expression of MAP4K2; MAP4K5; MBD6; MEIS2; MEOX2; MGLL; MIDEAS; MIR22HG; MITF; MMRN2; MPO; MRPL49; MSL3; NCOA3; NEGR1; NFAT5; NHERF1; NKX2-1; NKX2-2; NLK; NOL4L; NOVA2; NPAS3; NRG2; NUFIP2.
MAF controls expression of NUMB; NUP214; NXPH4; OGG1; OTP; OTX1; PAX6; PCDH10; PCDHAC2; PDGFRA; PDZD7; PEPD; PGF; PGRMC2; PHC1; PHF12; PI4KB; PIK3CD; PIK3CG; PNRC1; POLG; POU2AF1; PPM1E; PPP2R5C; PRDX6.
MAF controls expression of PRKAG1; PROK2; PTBP3; PTGER2; PTPN22; PTPN7; R3HDM1; RAB33A; RARA; RARB; RASGRP3; RASSF3; RBFOX1; RBM26; RNF44; RORA; RPS6KA3; RRAS; RSF1; S100G; S1PR2; SAMM50; SAT1; SATB1; SEMA4A.
MAF controls expression of SH3RF1; SIX1; SIX4; SKIDA1; SLA; SLC16A6; SLC34A3; SLC35B3; SLC41A1; SLC44A1; SLC4A2; SMARCA1; SNAP25; SNCG; SOX2; SP3; SP8; SPAG9; SQLE; STAC2; STAT6; STK4; STX12; SUPT16H; SYNCRIP.
MAF controls expression of SYNPR; SYTL1; TAOK1; TBC1D8B; TFEB; TGFBR1; TIAM1; TIMELESS; TLK2; TLX1; TMEM255A; TMEM256; TMEM97; TNKS; TPBG; TPRG1; TRAPPC8; TRERF1; TTC3; TUSC3; TWIST1; TYSND1; UNC5C; UTP18; VAMP3.
MAF controls expression of VAV2; VCAM1; VPS37A; WDR54; WDR81; WDR82; WNT3; ZBTB18; ZHX2; ZNF512; ZNF570; ZNF710.
MAF has its expression controlled by AHR; ATF1; ATF2; ATF3; ATF4; CREB1; E4F1; FOXA1; FOXF2; FOXI1; FOXJ2; FOXM1; FOXO4; GATA1; GTF2A1; GTF2A2; GTF3A; HNF4A; JUN; LEF1; MEIS1; PAX4; PAX5; POU2F1; POU3F2.
MAF has its expression controlled by REPIN1; SMAD4; SOX5; SREBF1; TAL1; TCF3; TFAP4; TP53; ZBTB14; ZIC1; ZIC3.